# cellular response to light stimulus

Organism: Canis lupus familiaris
Source: Gene Ontology annotations
Aspect: biological process
Evidence codes: IBA biological aspect of ancestor; IEA electronic annotation

Any process that results in a change in state or activity of a cell (in terms of movement, secretion, enzyme production, gene expression, etc.) as a result of a light stimulus, electromagnetic radiation of wavelengths classified as infrared, visible or ultraviolet light.

Genes annotated directly (2):
- OPN5 (opsin 5): involved in, IBA; IEA
- TRPM1 (transient receptor potential cation channel subfamily M member 1): involved in, IEA

Genes annotated directly: involved in, IBA (9):
GPR52, OPN3, RHO, OPN1LW, GPR21, GPR88, OPN1SW, RGR, OPN4

Further genes annotated to more specific terms (47):
A0A8I3NG29 ACTR5 AQP1 ATR BAK1 CASP9 CERS1 CRIP1 DDB1 DDB2 DHX36 DSG1 EIF2S1 ERCC1 ERCC4 GNAT1 GNAT2 H2AC25 INO80 MAP3K20 MAPK13 METTL3 MFAP4 MMP1 MMP2
MMP3 MMP9 N4BP1 NEDD4 NLRP1 PARP1 PDE6C POLD3 POLK PPID PRKCD RHBDD1 RUVBL2 SDE2 SLC24A4 SMPD1 STK11 TIMP1 TMEM161A XPA XPC YY1

Identifier: GO:0071482
Parent terms: is a response to light stimulus; is a cellular response to radiation
Child terms with annotated genes: G protein-coupled opsin signaling pathway (4); cellular response to UV (46); cellular response to light intensity (1)
